Phenotype: inter-frontal joint
Species: Danio rerio
Database: ZFIN single-gene phenotypes, by affected structure or process
Description: Joint between the left and right frontal bone.
Identifier: ZFA:0005472
Synonyms: interfrontal joint; interfrontal suture
Parent terms: is a fibrous joint; part of cranial vault
Aspect: zebrafish anatomy

Genes whose perturbation gives this phenotype (2):
- fgf20a (fibroblast growth factor 20a): (branched) fgf20a<zp3/zp3> (AB) ZDB-PUB-140102-8
- cyp26b1 (cytochrome P450 family 26 subfamily B member 1): (extracellular matrix decreased amount) cyp26b1<t24295/t24295> ZDB-PUB-111111-5
